Set: Syndactyly type 9
Species: Homo sapiens
Database: Enrichr library Rare Diseases GeneRIF ARCHS4 Predictions
Set type: genes associated with a disease
Resource: https://www.ncbi.nlm.nih.gov/gene/about-generif

Genes (200):
FAM168A, COL4A6, EP400, SDK2, BCL9, B4GALNT4, EP300, COL16A1, SKI, NEO1, TSPAN18, KIRREL1, CDON, ATP2B4, TRIOBP, SYNGAP1, LAMC1, HIPK2, ANGPTL7, JAM3, SH3PXD2B, FZD2, TENM4, JCAD, RERE,
TEAD2, DCHS1, TIMP2, LTBP1, MAP4K4, OLFM2, ILF3, FAT4, DOCK1, ARHGAP35, ADGRL2, GTF2IP4, SLIT3, WASF3, FADS2, TRRAP, NID1, EFS, ADD1, RCOR2, CHAD, VANGL2, LZTS2, EIF4G3, NYNRIN,
PTPRS, QKI, FZD1, SLIT2, COLEC12, NLGN2, PXDN, COL8A2, ZC3H7B, DDR2, APP, PDGFRB, LAMB1, COL4A3, SELENON, PCDHGC3, SCARF2, NOTCH3, ZCCHC14, WNK1, HEG1, WDFY3, GAS1, SLC4A11, ADGRL1,
TAOK1, AJAP1, COL10A1, ARID1A, TNPO2, AHDC1, BOC, WLS, HCFC1, FKBP10, TENM3, EXTL3, SBF1, TRIL, NAV2, PHLPP1, LRP1, ZMIZ1, KANK2, FAM168B, DMP1, MLLT1, PBX2, ZNF532, TMEM47,
MYOC, SOX2, EPHA7, TMTC1, PLEKHG5, ARHGEF17, LCNL1, PRRX1, MEPE, CSNK1E, FSTL1, MPDZ, FIGNL2, PTGDS, MTCL2, FBXL7, ABL1, COL5A2, PDZRN3, PRRC2B, TTYH3, YLPM1, SLC12A4, SRCAP, DKK3,
KDM3B, LRIG1, PRR12, FBXL19, GPSM1, MYH10, TNRC6A, FGFR1, EFEMP2, ZCCHC24, MGARP, ARHGEF40, MACF1, SPTAN1, ZFTA, ARHGEF25, SALL1, PCDH18, ZNF423, SFRP4, SERPINH1, SASH1, SDC3, CACHD1, ZMYM3,
PKD1, PHLDB1, ATN1, SIN3B, LPAR1, CDC42BPB, CACNG7, SRRM2, SMO, IRAG1, FBN3, PTPN13, ADAMTS7, PKD1P1, PTK7, ARHGAP21, PLPP3, PCOLCE, NR2F1, PIP5K1C, NPIPA1, MEGF10, ADGRA2, MPRIP, DDX17,
EFNB2, NTN1, MEGF8, ATP8B2, SFRP1, MRC2, CIC, DENND5A, PTPRM, GLI2, CREBBP, COL4A5, NOTCH2, OBSL1, LLGL1, IBSP, POLR2A, PLCG1, NFATC4, DAB2IP, ANGPTL2, NT5DC2, HIP1, LAMB2, KIF1B
